stereocilium shaft
Sus scrofa, Gene Ontology annotations

The shaft comprises the majority of the length of the stereocilium. This region is notable for the extreme stability of actin filaments, which are highly crosslinked into a parallel bundle.

Identifier: GO:0120043
Parent terms: is a cellular anatomical structure; part of stereocilium
Aspect: cellular component
Evidence codes: IBA biological aspect of ancestor; IEA electronic annotation

Genes annotated directly (2):
- FCHSD2 (FCH and double SH3 domains 2): located in, IEA
- GRXCR2 (glutaredoxin and cysteine rich domain containing 2): is active in, IBA | located in, IEA
